Organism: Homo sapiens
Source: Human Protein Atlas

Genes (81):
NPL, C1QB, FCGR1A, RNASE6, PEAK3, ALOX5, CYBB, MRC1, SLC37A2, HCLS1, TYROBP, TLR1, IGSF6, LST1, FCGR2A, NFAM1, VSIG4, HCK, FCGR3A, LILRB4, CD14, MSR1, LAPTM5, ALOX5AP, SLC1A3,
HAVCR2, PRSS36, ARL11, SLCO2B1, SLC7A7, CCR1, CD300A, PTAFR, SIRPB2, F13A1, ANPEP, SIGLEC1, C3AR1, C1QC, CD163, LRRC25, CD4, SIGLEC14, AIF1, TFEC, KYNU, SIGLEC9, CD209, MS4A6A, ADORA3,
RNASE2, C1orf162, SPI1, SLAMF8, DOK3, MPEG1, FPR3, FCER1G, P2RY6, TMIGD3, STAB1, CARD9, ADAP2, ITGB2, IL10, GPR34, EBI3, TLR8, CD300C, SIGLEC10, CLEC7A, CSF2RA, HMOX1, MS4A4A, TIPE2,
CD33, C1QA, TMEM150B, CD86, MS4A7, SIGLEC7

Gene class: Stomach - Macrophages (cell type enriched in tissue)
